SDHAF1 (Homo sapiens): relations recorded in curated interaction databases

SDHAF1 interacts with CCDC136 (BioGRID) [PMID 32296183]; CIDEB (IntAct/BioGRID) [PMID 32296183]; HSCB (IntAct/BioGRID) [PMID 24606901, 26749241, 28380382]; HSPA9 (IntAct) [PMID 26749241]; ISCU (IntAct) [PMID 26749241]; KIF14 (BioGRID) [PMID 31586073]; KIF20A (BioGRID) [PMID 31586073]; KRT27 (IntAct/BioGRID) [PMID 32296183]; NDUFAB1 (BioGRID) [PMID 33961781]; SDHA (BioGRID) [PMID 33961781]; SDHB (IntAct/BioGRID) [PMID 24606901, 26749241, 33961781].